extrusion
Homo sapiens, Harmonizome dataset GeneRIF Biological Term Annotations

Set type: biological term
Association: gene-biological term associations from literature-supported statements describing functions of genes
Measurement: association by literature curation

Genes (17):
- ABCC4 (ATP binding cassette subfamily C member 4 (PEL blood group))
- COMP (cartilage oligomeric matrix protein)
- APC (APC regulator of Wnt signaling pathway)
- ABCC10 (ATP binding cassette subfamily C member 10)
- FXYD2 (FXYD domain containing ion transport regulator 2)
- SLC47A2 (solute carrier family 47 member 2)
- SLC12A5 (solute carrier family 12 member 5)
- HVCN1 (hydrogen voltage gated channel 1)
- ATP2B3 (ATPase plasma membrane Ca2+ transporting 3)
- SLC8B1 (solute carrier family 8 member B1)
- ABCB1 (ATP binding cassette subfamily B member 1)
- CNNM4 (cyclin and CBS domain divalent metal cation transport mediator 4)
- SLC24A2 (solute carrier family 24 member 2)
- ATP2B4 (ATPase plasma membrane Ca2+ transporting 4)
- ATP2B2 (ATPase plasma membrane Ca2+ transporting 2)
- ATP2B1 (ATPase plasma membrane Ca2+ transporting 1)
- LETM1 (leucine zipper and EF-hand containing transmembrane protein 1)
